PMC7842273 F1
Homo sapiens, Enrichr library PFOCR Pathways 2023

Study: PMC7842273
Set type: genes read from a pathway figure of a published paper
Resource: https://pfocr.wikipathways.org/

Genes (9):
AMD1 AMD1P2 ARG1 ARG2 ASL GCH1 MYC ODC1 OTC
